Organism: Mus musculus
Source: TFLink, small- and large-scale evidence

Targets (2154):
1700008P02Rik, 2010106E10Rik, 2310002L09Rik, 2310003L06Rik, 2610021A01Rik, 4930447F04Rik, 4930555F03Rik, 5930422O12Rik, 6030498E09Rik, 9130213A22Rik, 9430069I07Rik, A3galt2, A830031A19Rik, A930003A15Rik, Aadat, Abca1, Abca8a, Abca8b, Abcb11, Abcb5, Abce1, Abcg3, Abhd18, Abi1, Abi2,
Abt1, Abtb3, Acacb, Acin1, Acp5, Acp6, Acsm2, Acss3, Actbl2, Actl6b, Actn4, Acvr2b, Acy3, Adad1, Adam12, Adam23, Adam28, Adam32, Add3, Adgra3, Adgrg1, Adgrl1, Adgrl2, Adgrl3, Ado,
AF366264, Aff2, Aff4, Afg2a, Agk, Ago3, Agpat4, Ahcyl1, Ahcyl2, Ahsa2, AI854703, Aicda, Aig1, Aim2, Ak6, Akap11, Akap9, Aknad1, Akr1c20, Akr1c6, Akt1s1, Akt2, Akt3, Aldh1l1, Alg9,
Alkbh1, Alkbh5, Alms1, Aloxe3, Alpk1, Amdhd2, Amer1, Amotl2, Ampd2, Amy1, Amz2, Anapc15, Anapc4, Angpt2, Angptl4, Ank2, Ank3, Ankhd1, Ankrd10, Ankrd17, Ankrd22, Ankrd24, Ankrd34b, Ankrd40, Ankrd44,
Anks1b, Antxr2, Anxa1, Ap1g1, Ap1s2, Ap2m1, Ap3m2, Ap4s1, Apc2, Aqp9, Areg, Arel1, Arhgap1, Arhgap12, Arhgap24, Arhgap26, Arhgap28, Arhgap32, Arhgdig, Arid4b, Arl3, Arl4d, Arl5b, Arl6ip6, Armc6,
Armc8, Armcx4, Arpc5, Arpp21, Arsg, Asb3, Asb4, Asf1a, Asf1b, Asns, Aspn, Ass1, Atad2, Atf1, Atf6, Atf7ip, Atg10, Atg13, Atg4d, Atl2, Atoh1, Atp11b, Atp2c1, Atp5f1c, Atp5mc2,
Atp5me, Atp5mg, Atp6v0e2, Atp6v1a, Atpaf2, Atr, Atrx, Atxn1l, Atxn2, Atxn7l1, AU015836, Aurkaip1, Aven, AW554918, Azi2, B3gnt2, B3gnt5, Bacc1, Bad, Bahcc1, Baz1a, Baz2b, Bbs5, Bbs7, BC024978,
BC048507, Bcas3, Bccip, Bche, Bclaf1, Bdkrb1, Bend6, Bid, Bin2, Birc2, Bmf, Bmp2, Bmp5, Bmpr1b, Bnc2, Bnip2, Boc, Bola1, Boll, Borcs7, Borcs8, Bpifb3, Bpifb9a, Bpnt1, Brca2,
Brf2, Brms1l, Brwd1, Btf3l4, Bub1, Bub1b, C2cd4a, Ca2, Cacna1h, Cacna2d1, Cacnb2, Cad, Cadps, Calcrl, Camk2g, Capns2, Caprin1, Caps2, Carf, Cartpt, Casp4, Casp8, Casp9, Castor2, Casz1,
Catip, Cavin4, Cbfa2t2, Cbx2, Ccdc174, Ccdc181, Ccdc191, Ccdc192, Ccdc34, Ccdc40, Ccdc51, Ccdc85a, Ccdc88a, Ccdc9, Ccnb3, Ccng2, Ccnh, Ccnl1, Ccpg1, Ccser1, Cct7, Cd28, Cd40lg, Cd82, Cdc123,
Cdc16, Cdc23, Cdc42bpa, Cdc42se2, Cdc6, Cdc7, Cdc73, Cdca3, Cdh10, Cdh18, Cdh20, Cdh7, Cdip1, Cdk11b, Cdk12, Cdk15, Cdk2ap1, Cdk5rap3, Cdk9, Cdkl2, Cdkn1a, Cdkn1b, Cds2, Cdyl, Ceacam18,
Cecr2, Cenpm, Cenpq, Cenpt, Cenpv, Cep112, Cep128, Cep295, Cep41, Cep89, Cfap44, Cfap58, Cfap61, Chac2, Chaf1a, Chchd2l2, Chd1, Chd2, Chka, Chodl, Chpt1, Chrna9, Chst9, Chuk, Cic,
Cimap3, Cip2a, Cirbp, Cit, Cited1, Ciz1, Ckap2l, Cklf, Clca3a2, Clca4a, Clcn5, Cldn12, Cldn18, Clec12a, Clec14a, Clec16a, Clec4b2, Clec4g, Clec5a, Clint1, Clip1, Clk4, Clptm1, Clta, Clvs1,
Cmklr2, Cnot11, Cnot12, Cnot3, Cnot4, Cnot6l, Cnot7, Cntln, Cntrl, Cobll1, Cog6, Col11a1, Col28a1, Col3a1, Col4a5, Col9a1, Commd3, Comp, Cop1, Coq10a, Coq3, Cox11, Cox15, Coxfa4, Cp,
Cpa2, Cpeb1, Cpeb2, Cpeb3, Cped1, Cpn1, Cpne4, Cpne9, Cpsf4l, Cpsf6, Cr2, Cracd, Cradd, Crb1, Creb3l1, Crebzf, Crisp1, Crispld2, Cryzl1, Csf1, Csf2ra, Csmd3, Csn1s2a, Csn1s2b, Csnk1a1,
Csnk1g1, Cspp1, Csrnp3, Cstdc5, Ct55, Ctbs, Ctdspl2, Ctla4, Ctnnb1, Ctnnd1, Ctsf, Cttnbp2, Cuedc1, Cul1, Cul3, Cwf19l2, Cxcl10, Cxxc4, Cyb561a3, Cylc1, Cyp11a1, Cyp17a1, Cyp2c50, Cyp2c66, Cyp4a12a,
Cyp4a14, Cyp4a30b, Cyp4f18, Cysltr1, Cyth3, Cytl1, D3Ertd751e, Daam1, Daw1, Dbx1, Dcakd, Dcdc2a, Dck, Dclk1, Dcn, Dcps, Dct, Dcun1d4, Ddhd1, Ddx27, Ddx3x, Ddx59, Dedd, Defb10, Defb11,
Defb3, Defb39, Dek, Dennd1b, Dexi, Dgcr8, Dhrs3, Dhx33, Dhx34, Dhx9, Diablo, Diaph1, Dipk1c, Dis3l, Disp1, Dkk4, Dlc1, Dlg1, Dlg2, Dlg5, Dlgap5, Dmac1, Dmac2, Dmd, Dmpk,
Dnaaf3, Dnah7c, Dnajc10, Dnajc13, Dnajc15, Dnajc24, Dnajc7, Dnase1l3, Dnm2, Dock10, Dock3, Dock7, Dop1b, Dppa1, Dpyd, Dpys, Dpysl5, Dr1, Draxin, Drc12, Drosha, Dtx1, Dus2, Dusp1, Dusp13,
Dusp4, Dusp5, Dusp6, Dusp7, Dync1i2, Dync2h1, Dysf, E030025P04Rik, E130116L18Rik, E2f1, E4f1, Eaf2, Eapp, Echs1, Ecpas, Ect2l, Edn3, Eef1akmt1, Eef1akmt2, Eef2k, Efcab11, Efcab3, Efcab5, Efemp1, Efnb2,
Ehbp1, Ehmt1, Ei24, Eif3a, Eif3h, Eif4b, Eif5b, Elavl2, Elf2, Elovl6, Emd, Emilin3, Eml5, Eml6, Emx2, Entpd7, Eogt, Epb41l2, Epb41l5, Epn2, Epo, Eprs1, Eps15, Eps15l1, Eqtn,
Ercc5, Erg, Ergic1, Ermp1, Esam, Esr1, Etfb, Etv6, Evi5, Evx2, Exoc4, Exoc5, Exosc10, Exosc9, Exph5, Ext1, Ezh2, F930015N05Rik, Fa2h, Faap24, Fads1, Fam184a, Fam185a, Fam193b, Fam240b,
Fam3c, Fam3d, Fam50b, Farp2, Fbln1, Fbln7, Fbxl17, Fbxo16, Fbxo38, Fbxo45, Fbxo47, Fbxo5, Fcer1a, Fcmr, Fdxr, Fermt2, Fetub, Fgd4, Fgf1, Fgf10, Fgf7, Fgfr1, Fgfr2, Fggy, Fgl1,
Fignl1, Fip1l1, Fli1, Flvcr1, Fmnl2, Fmo6, Fnbp1, Fnbp1l, Fndc7, Fnip2, Focad, Foxb1, Foxc2, Foxj2, Foxj3, Foxp2, Foxp4, Frg2f1, Fry, Fryl, Fscn1, Fsd1, Fstl5, Ftcd, Fundc1,
Fus, Fyttd1, Fzd10, Fzd2, G3bp1, G430095P16Rik, Gabpb2, Gabra2, Gabrg2, Gak, Galnt5, Galnt6, Ganc, Gas2, Gatad2b, Gcfc2, Gch1, Gclm, Gcnt2, Gcsh, Gdi2, Ggnbp2, Ghrh, Gid4, Gins3,
Gja1, Gjc1, Gk5, Gkn3, Glipr2, Glis1, Glis3, Glmp, Glt8d1, Glt8d2, Glul, Gm10267, Gm10428, Gm10549, Gm10644, Gm11114, Gm11115, Gm11172, Gm12353, Gm12689, Gm12728, Gm15013, Gm15446, Gm17374, Gm20403,
Gm21719, Gm26965, Gm28043, Gm28044, Gm28308, Gm28434, Gm4861, Gm49486, Gm5127, Gm5150, Gm5622, Gmfg, Gmnc, Gnas, Gnb2, Gnb5, Gng5, Gng7, Gngt1, Golga1, Golga5, Golph3l, Got2, Gpat4, Gpbp1l1,
Gpi1, Gpld1, Gpr12, Gpr137, Gpr15lg, Gpr174, Gpr180, Gpr19, Gpr87, Gpx7, Grb14, Grcc10, Grhl2, Grin2a, Grip1, Gspt1, Gsta2, Gstcd, Gsto1, Gtf2h1, Gtpbp1, Gtpbp2, Gtpbp6, Gtsf1, Gtsf2,
Guf1, Gypa, H1f3, H2-M3, H2ac11, H2ac13, H2ac15, H2ac22, H2ac23, H2ac4, H2ac6, H2ac7, H2ac8, H2ap, H2az2, H2bc4, H2bc7, H3c1, H4c1, H60b, Hace1, Hadh, Hadha, Hand2, Hao2,
Has2, Has3, Hat1, Hbp1, Hdac6, Hdac9, Hectd3, Hectd4, Heg1, Hells, Helt, Helz, Heph, Herc1, Herc3, Hes1, Hexim2, Hfm1, Hgh1, Hhip, Hist1h2ap, Hmgcll1, Hmgcs1, Hmgn2, Hmx3,
Hnrnpc, Hnrnpd, Hnrnpdl, Hnrnpf, Hnrnph1, Hnrnpu, Homer3, Hook1, Hoxa10, Hoxa3, Hoxa7, Hoxa9, Hoxb13, Hoxb6, Hoxb7, Hoxb8, Hoxc4, Hoxc6, Hoxd3, Hoxd4, Hoxd8, Hoxd9, Hpdl, Hpgd, Hpgds,
Hps5, Hrh4, Hsd17b12, Hsd17b7, Hsp90aa1, Hspb8, Huwe1, Hyi, Hyou1, Iapp, Ica1l, Id1, Idh2, Ido2, Ier3ip1, Ier5, Ifi27, Ifna1, Ifna12, Ifna16, Ifna9, Ifngr2, Ifrd1, Ift25, Ift38,
Ift74, Ift81, Iftap, Igbp1, Igf1, Igf2, Igf2bp3, Ighv1-42, Ighv10-3, Ighv2-4, Ighv5-8, Ighv7-1, Igkc, Igkv4-51, Igkv6-32, Igkv7-33, Igsf8, Ikbip, Il15, Il17d, Il18rap, Il1rl1, Il21, Ilf2, Impa1,
Ing1, Ing3, Ino80c, Inpp4b, Inppl1, Ints13, Ints2, Ints8, Intu, Ipmk, Ipo9, Iqcj, Iqck, Iqschfp, Irak3, Irf8, Irgq, Irs2, Iscu, Itch, Itga6, Itgb1, Itgb8, Itpkb, Itpkc,
Itpr1, Itprid2, Itprip, Itpripl2, Itsn1, Ivns1abp, Jazf1, Jkamp, Jpt2, Junb, Kansl2, Kat6b, Kazn, Kbtbd6, Kcne4, Kcnip4, Kcnj3, Kcnv2, Kctd15, Kctd18, Kctd19, Kctd3, Kdm1b, Kdm3a, Kdm4c,
Kdm5b, Kdm5c, Keap1, Khdrbs1, Kif13a, Kif17, Kif27, Klf13, Klf3, Klhl8, Klk1b11, Klk1b16, Klk1b27, Klk4, Klrk1, Kmo, Kmt2e, Kmt5a, Kmt5c, Kntc1, Kpna1, Kpnb1, Krt26, Krt32, Krt35,
Krt36, Krt39, Krt40, Krt84, Krt87, Krtap14, Krtap15-1, Krtap16-3, Krtap17-1, Krtap2-22, Krtap20-20, Krtap3-1, Krtap6-5, Krtap9-20, Kynu, L1td1, L3hypdh, Lamtor2, Laptm4b, Larp1, Larp1b, Larp4, Lasp1, Lats2, Lbhd1,
Lbr, Lbx2, Lce1g, Lce3b, Lcn6, Ldlrap1, Lemd3, Leng8, Leprotl1, Lhpp, Lhx2, Lhx8, Limch1, Lin9, Lingo2, Lipk, Lipo1, Lipo4, Lman1, Lmcd1, Lmntd1, Lmo2, Lmo3, Lmo7, Lmod1,
Lonrf2, Lox, Lpar4, Lpin2, Lpl, Lpo, Lrch2, Lrch3, Lrif1, Lrig1, Lrp2bp, Lrrc15, Lrrc19, Lrrc27, Lrrc28, Lrrc32, Lrrc56, Lrrc69, Lrrcc1, Lrrfip2, Lrrtm4, Lsm14a, Lsm8, Lta4h, Ltbp1,
Luc7l2, Lum, Ly86, Lyrm7, Lztfl1, M1ap, Maco1, Mad1l1, Madcam1, Mageb3, Magi2, Man1a, Man2c1, Map1b, Map2k6, Map3k5, Map9, Mapk8, Mapkbp1, Marchf11, Marchf3, Marchf7, Marf1, Mark1, Maskbp3,
Mbl2, Mbnl3, Mcc, Mcm3, Mcm3ap, Mcts1, Mcub, Mdga1, Mdga2, Mdm2, Me1, Med11, Med31, Meioc, Meis1, Meis2, Meis3, Meox1, Mep1a, Mesd, Metap2, Mettl14, Mettl15, Mettl28, Mettl5,
Mettl8, Mfap1a, Mfap1b, Mfap5, Mfn1, Mfsd6, Mga, Mgat5, Mgme1, Mgp, Mgst3, Mia2, Mib1, Micu1, Miga2, Mindy4, Miox, Mipol1, Mkks, Mkln1, Mknk1, Mkrn3, Mlec, Mllt3, Mllt6,
Mmp16, Mmp17, Mmp27, Mmp9, Mob3b, Mob4, Mon1a, Morc3, Mospd3, Mpdu1, Mphosph8, Mpp3, Mpp7, Mpped2, Mrc2, Mrgpra4, Mrpl15, Mrpl22, Mrpl32, Mrpl53, Mrps18c, Mrps2, Mrps24, Mrps5, Mrrf,
Mrs2, Mrtfa, Msh4, Msrb3, Msx2, Mta2, Mtbp, Mterf2, Mtg2, Mthfd2l, Mtmr12, Mtmr2, Mtor, Mtpap, Mtx2, Mvb12b, Mybpc1, Myc, Myh13, Myh4, Myh8, Myl12a, Myl6, Mylk3, Myo10,
Myo1b, Myo1h, Myo3b, Myo5a, Myo9a, Myoz2, Mysm1, N4bp2l2, Naa12, Naa15, Naa50, Nab1, Nabp1, Nae1, Nanp, Nap1l1, Nbea, Nbeal1, Nck1, Nck2, Ncoa4, Ndc1, Ndrg1, Ndufa5, Neb,
Nebl, Nectin3, Nedd4, Nek4, Nelfcd, Nepn, Neu1, Neurod4, Nf1, Nf2, Nfat5, Nfatc2, Nfatc4, Nfix, Nfkb1, Nfxl1, Nfyb, Nhsl1, Nid2, Ninl, Nipal3, Nkd2, Nkx1-2, Nlgn1, Nlk,
Nmral1, Nmrk1, Nob1, Nop58, Nox4, Npm2, Nptn, Npvf, Npy1r, Nr1h2, Nr2e1, Nr3c2, Nrarp, Nrdc, Nrde2, Nrep, Nrg4, Nrxn1, Nrxn3, Nsf, Nsmce3, Nts, Nuak1, Nudcd1, Nudt1,
Nudt12, Nudt19, Nup107, Nup214, Nup35, Nup43, Nxf1, Oaf, Oasl1, Oaz2, Ociad1, Odam, Ofcc1, Oga, Ogn, Ogt, Olfml3, Olig1, Omg, Or10a3m, Or10ab5, Or10ag2, Or10ag52, Or10ag53, Or10ag59,
Or10ag60, Or10d4b, Or10g7, Or10j2, Or10q1, Or10w1, Or11h7, Or12d15, Or12d16-ps1, Or12e7, Or12k7, Or13g1, Or13n4, Or14c39, Or1aa2, Or1e25, Or1e31, Or1o4, Or2a57, Or2d3b, Or2y1e, Or2y1f, Or3a4, Or4a66, Or4a69,
Or4a74, Or4a81, Or4c10, Or4c101, Or4c104, Or4c106, Or4c119, Or4c15, Or4f52, Or4f7, Or4k35, Or4n4, Or4p19, Or4p22, Or4p7, Or4s2b, Or51e2, Or51f1e, Or52ac1, Or52n2c, Or5ac15, Or5ac25, Or5ak24, Or5an11, Or5an6,
Or5aq1, Or5b106, Or5b113, Or5b121, Or5b12b, Or5d35, Or5g9, Or5j3, Or5k1b, Or5l13, Or5m11b, Or5m8, Or5p50, Or5p53, Or5p66, Or5p72, Or5t15, Or5t17, Or5w11, Or5w13, Or6c213, Or6c217, Or6c219, Or6c3, Or6c33,
Or6c35, Or6c5, Or6c6b, Or6c70, Or6k14, Or6z7, Or7e165, Or7e169, Or7g16, Or7g20, Or7g29, Or8b35, Or8b57, Or8c15, Or8g18, Or8h8, Or8j3, Or8k24, Or8k3, Or8s8, Or8u3, Or9i1b, Or9k2b, Or9k7, Os9,
Osbp, Osbp2, Osbpl1a, Osbpl3, Ostf1, Otud1, Otud4, Otud7a, Otud7b, Oxct1, Oxnad1, Oxr1, P2rx2, P2ry12, P4hb, Pabpc1l, Pacrg, Pacsin3, Pagr1a, Pagr1b, Pakap, Palld, Palm, Pals2, Pank2,
Paqr3, Pard3, Pard6g, Patl2, Pbk, Pbx3, Pcdh15, Pcdha3, Pcdha7, Pcdhb7, Pcdhga11, Pcdhga5, Pcdhgb1, Pcdhgb2, Pcf11, Pclo, Pcmtd2, Pcnp, Pcnx1, Pcnx4, Pcolce2, Pcx, Pdcd6ip, Pde10a, Pde1a,
Pde4b, Pde4d, Pde9a, Pdgfa, Pdgfc, Pdgfra, Pdlim3, Pdlim4, Pdlim5, Pdrg1, Pds5a, Pdxp, Pdzd2, Pdzk1, Pdzph1, Pdzrn3, Pdzrn4, Peak1, Per1, Pet100, Pex1, Pex16, Pfdn1, Pfkfb4, Pfn1,
Pgam1, Pgk1, Pglyrp2, Pgrmc2, Phactr4, Phc2, Phf21b, Phip, Phlpp1, Phospho2, Phtf1, Phyhipl, Pias3, Pick1, Pierce2, Pigg, Pigk, Pigl, Pigp, Pigt, Pigx, Pik3ca, Pik3ip1, Pikfyve, Pip4k2b,
Pip5k1c, Pipox, Pkd2, Pkia, Pkn2, Pknox1, Pla1a, Pla2g4a, Pla2g7, Plch1, Plekha7, Plekhg2, Plekhm3, Plk1, Plod2, Plpp3, Plscr1, Plscr2, Plxdc2, Plxna2, Plxnc1, Plxnd1, Pmepa1, Pmf1, Pnpla6,
Pnpla8, Pnrc1, Poc1a, Pole, Poli, Polm, Polr1g, Polr2i, Pomp, Pop5, Popdc3, Por, Postn, Potefam1, Pou1f1, Pou6f2, Ppat, Ppfia1, Ppia, Ppie, Ppig, Ppil4, Ppm1a, Ppm1h, Ppm1k,
Ppp1cc, Ppp1r13l, Ppp1r2, Ppp2r3a, Ppp2r3d, Ppp2r5b, Ppp4r1, Ppp5c, Ppp6c, Pprc1, Pqbp1, Pradc1, Prame62, Prdm11, Prdm14, Prdm16, Prex2, Prg2, Prkacb, Prkag1, Prkag2, Prkcg, Prkrip1, Prl6a1, Prmt5,
Prom1, Pros1, Prox1, Prpf38b, Prpf40a, Prr14l, Prrc2a, Prrc2c, Prrx1, Prss12, Prss38, Prtg, Psap, Psd3, Psd4, Psip1, Psma2, Psma8, Psmd14, Psme1, Pspc1, Ptbp1, Ptch1, Ptch2, Pter,
Ptk2, Ptk7, Ptma, Ptpn11, Ptpn4, Ptprg, Ptprr, Pum2, Pum3, Qars1, Qdpr, Qser1, Qsox2, Rab23, Rab39b, Rab3a, Rab5a, Rab5b, Rab6a, Rabep2, Rabepk, Rad21l, Rad54b, Rad9b, Raet1e,
Rai1, Ralbp1, Ralgapa2, Ranbp9, Rapgef4, Rarg, Rasgef1b, Rasgef1c, Rasgrf2, Rassf9, Rb1, Rbbp6, Rbfox2, Rbfox3, Rbm12b2, Rbm19, Rbm25, Rbm33, Rbm39, Rbm46, Rbm5, Rbm6, Rbms3, Rbmx, Rbpms,
Rc3h1, Rc3h2, Rdx, Recql, Reep3, Relch, Reln, Reps2, Rere, Rergl, Rev1, Rfc2, Rgl1, Rheb, Rhoa, Rhobtb1, Rhot2, Ric8b, Rida, Riiad1, Riok2, Riok3, Riox1, Riox2, Rit2,
Rmnd5a, Rnf111, Rnf113a2, Rnf122, Rnf151, Rnf26, Rnf32, Rnf39, Rnf4, Rnf8, Rnpc3, Rnpep, Robo2, Rorc, Rpf2, Rpl18a, Rpl24, Rpl38, Rprd1b, Rps23, Rps25, Rps27l, Rps29, Rptn, Rrad,
Rrm1, Rrp1b, Rsad2, Rsph3b, Rspry1, Rsrc2, Rtn4, Runx2, Runx3, Rxfp1, Ryk, Ryr3, Sac3d1, Sack1d, Sall4, Samd14, Samhd1, Sart3, Sash1, Sass6, Satb2, Sav1, Sbds, Sbf2, Sbp,
Sbspon, Scaf1, Scamp1, Scara3, Scara5, Scfd1, Scfd2, Scgb1b3, Schip1, Scmh1, Scn2a, Scn3a, Scn9a, Scube3, Sdcbp, Sdha, Sdhaf4, Sdk1, Sec11a, Sec16b, Sec22a, Sec24a, Selenbp1, Selenoi, Selenop,
Sem1, Sema3a, Sema3c, Sema3d, Sema4b, Sema6a, Sema6d, Semg1, Senp1, Senp2, Senp6, Senp7, Sephs1, Septin11, Septin9, Serf2, Serhl, Serinc5, Serpina3m, Serpinb13, Serpinb3b, Serpinb3c, Serpinb5, Serpine2, Sertad2,
Sertm1, Setd1b, Setd2, Setd5, Sf3a2, Sf3b5, Sft2d1, Sfxn5, Sgcd, Sgk1, Sgpp1, Sh2d5, Sh3bp1, Sh3gl3, Shc4, Shcbp1, Shisa3, Shld1, Shroom3, Simc1, Sirt6, Sirt7, Sis, Siva1, Six1,
Skint2, Slain1, Slc10a2, Slc15a2, Slc15a5, Slc16a11, Slc16a13, Slc16a6, Slc1a2, Slc1a3, Slc22a4, Slc23a2, Slc25a17, Slc25a25, Slc25a26, Slc25a30, Slc25a36, Slc25a39, Slc26a5, Slc26a6, Slc26a7, Slc27a2, Slc2a9, Slc30a7, Slc31a2,
Slc33a1, Slc35a2, Slc35f5, Slc38a8, Slc4a10, Slc4a2, Slc5a6, Slc72a1, Slco1a5, Slit2, Slit3, Slmap, Slx4ip, Smad3, Smad6, Smagp, Smarcb1, Smarcd2, Smc2, Smchd1, Smg5, Smg7, Smim8, Smim9, Smoc1,
Smok3c, Smpd2, Smr2l, Smtn, Snap23, Snrnp35, Snrnp40, Snrpa, Snrpb, Snrpb2, Snrpf, Snrpn, Sntb2, Sntg2, Snu13, Snx1, Snx17, Snx7, Socs1, Sorbs2, Sox13, Sox4, Sox6, Sp2, Spag9,
Spata46, Spcs1, Spidr, Spink13, Spink14, Spmip2, Spmip7, Sprr2d, Spry4, Srf, Srp19, Srpk2, Srrm1, Srrm4, Srsf3, Srsf7, Ssbp2, Ssbp3, Ssh2, St3gal5, St7l, Stag1, Stam, Stambpl1, Stard5,
Stat3, Steap3, Stil, Stim2, Stimate, Stk17b, Stpg1, Stra6, Stra6l, Strip2, Stx18, Stx4a, Stx6, Stxbp1, Stxbp3, Stxbp5, Sugp2, Sulf1, Sult3a2, Sumf1, Svep1, Svopl, Sycp3, Synj2bp, Synrg,
Sytl4, Taar4, Taf11, Taf15, Taf5, Taf9, Tamm41, Tanc1, Tanc2, Tango6, Taok3, Tas2r106, Tas2r107, Tas2r110, Tatdn2, Tax1bp1, Tbc1d16, Tbc1d17, Tbcc, Tbcd, Tbce, Tbl2, Tbx5, Tbxas1, Tc2n,
Tcaf1, Tceal3, Tcerg1, Tcf24, Tcf4, Tcfl5, Tcim, Tcp11l2, Tcta, Tcte2, Tdp1, Telo2, Tenm2, Tenm3, Tenm4, Tespa1, Tex12, Tex14, Tex16, Tfap2b, Tff3, Tfg, Tfrc, Tgfbr2, Tgfbr3,
Tgif1, Thada, Thoc2, Thra, Thsd4, Thsd7a, Thsd7b, Tia1, Timm10, Timm17a, Timm17b, Tjap1, Tjp3, Tlcd4, Tlk2, Tlr4, Tma7, Tmbim4, Tmco1, Tmem106a, Tmem109, Tmem138, Tmem179, Tmem220, Tmem223,
Tmem245, Tmem260, Tmem37, Tmem44, Tmem60, Tmem67, Tmem69, Tmem79, Tmem87b, Tmprss11e, Tmprss11f, Tmprss15, Tmtc1, Tnks2, Tnni1, Tnpo1, Tnpo3, Tnrc18, Tnrc6a, Tob1, Top1, Top2b, Top3b, Topbp1, Toporsl,
Tor1aip1, Tor1b, Tp63, Tpbg, Tpcn1, Tpd52, Tpd52l2, Tph1, Tpm2, Tpmt, Tpr, Tra2b, Traj12, Traj13, Traj32, Traj53, Trappc13, Trappc4, Trbv26, Trdn, Trgv6, Trim23, Trim3, Trim38, Trim39,
Trim41, Trim71, Triobp, Trip12, Trip4, Trp53bp2, Trpc1, Trpc3, Trpc4ap, Trpm1, Trpm7, Trpm8, Try10, Tsc22d1, Tsc22d3, Tsen15, Tsga10, Tsga13, Tspan18, Tspyl3, Tssc4, Ttc17, Ttc39d, Tti2, Ttll11,
Ttll4, Ttll5, Tuba3a, Tubgcp4, Tufm, Tulp3, Tulp4, Tut4, Twist1, Txndc8, Txnl4a, Tyrp1, Tyw1, Tzmp1, U2af2, Ubb, Ube2d3, Ube2h, Ube2r2, Ube2s, Ube3a, Ubqln4, Ubr3, Ubr4, Ubxn6,
Ufsp1, Ufsp2, Uggt1, Uggt2, Ugt2a3, Ugt2b36, Ugt2b38, Uhrf2, Uimc1, Ulk4, Unc13a, Unc80, Upp2, Uqcc1, Uri1, Usf2, Usp10, Usp16, Usp34, Usp37, Usp39, Usp47, Usp5, Usp53, Usp54,
Utp23, Utp3, Uts2b, V1ra8, V1rd18, Vapb, Vav3, Vax2, Vdac1, Vegfd, Vgf, Vil1, Vipr2, Vmn1r180, Vmn1r183, Vmn1r184, Vmn1r185, Vmn1r232, Vmn1r236, Vmn1r30, Vmn1r66, Vmn1r71, Vmn1r73, Vmn1r84, Vmn2r115,
Vmn2r51, Vmn2r71, Vmn2r72, Vmn2r73, Vmn2r74, Vmn2r78, Vmn2r96, Vps13d, Vps36, Vps45, Vps4a, Vps54, Vps72, Vps8, Vrk1, Vsig10, Vwf, Wapl, Wasl, Wbp1, Wbp2, Wdr11, Wdr17, Wdr26, Wdr59,
Wdr6, Wdsub1, Wdtc1, Wfdc17, Wfikkn2, Wipf1, Wnk1, Wnt11, Wnt5a, Wsb2, Xab2, Xpnpep2, Yipf7, Ylpm1, Ypel2, Ythdc2, Ywhae, Ywhah, Zan, Zbtb18, Zbtb20, Zbtb39, Zbtb44, Zbtb5, Zcchc7,
Zcwpw1, Zdhhc24, Zeb2, Zfand3, Zfp1, Zfp120, Zfp141, Zfp260, Zfp27, Zfp28, Zfp280c, Zfp280d, Zfp334, Zfp37, Zfp383, Zfp40, Zfp407, Zfp408, Zfp423, Zfp512b, Zfp521, Zfp61, Zfp62, Zfp639, Zfp64,
Zfp663, Zfp664, Zfp667, Zfp688, Zfp719, Zfp735, Zfp746, Zfp827, Zfp839, Zfp850, Zfp87, Zfp932, Zfp942, Zfp944, Zfp949, Zfp950, Zfp995, Zfp998, Zkscan17, Zkscan5, Zmat1, Zmat4, Zmynd11, Zmynd8, Znrf1,
Zpbp2, Zscan12, Zswim4, Zswim8

Transcription factor: Hoxa13 (homeobox A13)
